Organism: Homo sapiens
Source: miEAA, GO Annotations indirect mature

microRNAs (2):
hsa-let-7e-5p, hsa-miR-30c-2-3p

microRNA set: farnesyl diphosphate biosynthetic process (GO:0045337)
